ITFG2-AS1
Homo sapiens, Enrichr library lncHUB lncRNA Co-Expression

Set type: genes whose expression correlates most with the named gene across public RNA-seq samples
Resource: https://amp.pharm.mssm.edu/lnchub/

Genes (100):
PARP11 ATN1 MECP2 HDAC5 FBXW8 EZH1 NECAP1 MBLAC2 GPRASP1 PGM5 KCNMA1 RAB9B TAS2R14 SP2 EIF4B FAM13B FBXL22 EIF4ENIF1 PPP1R12A PEX5 HERC2 MAML3 ZNF384 GPR135 CAND2
CACNA1C USP19 RNF38 LETMD1 CACNB2 CCDC27 DIXDC1 SERINC4 ITFG2 DNAJC27 USP51 ZC3H7B TECPR2 DIS3L ARHGEF17 KCNH2 KLHDC1 DET1 KLHL42 RNF150 EPM2A SPEG NCOR2 MAP2K5 ABL1
PKD2L2 LMOD1 TP53BP1 ZNF512 PKD1 GPRASP2 PLEKHM3 PRUNE2 CHCHD3 SGSM1 PSD GARNL3 ERC1 RTL5 RAD52 RBPMS2 KANK2 TULP3 POLR2M ZNF835 TEX22 MICU3 C8orf88 ZSCAN26 ARMCX4
MSRB3 DDX24 DCP1B CALCOCO1 PIP4P2 PPP1R12B FBXL14 RBFOX2 FOXJ2 PRDM11 R3HDM2 LDB1 SCAPER CBX7 SETD1B CRTC1 TSPYL4 GRIK5 MNT ZKSCAN8 TMEM8B PIP5K1C ZNF132 ZNF25 NBEA
